# male germ cell nucleus

Organism: Drosophila melanogaster
Source: FlyBase phenotype annotations (phenotypic class, or the anatomical structure affected)

Genes whose perturbation gives this phenotype (8):
- Iswi (Imitation SWI): Iswi<1> PMID:26549447
- PSMG1 (Proteasome assembly chaperone 1): PSMG1<f01807> PMID:30679029
- Tssk (Testis-specific serine/threonine kinase): Tssk<KO> PMID:37149634
- CG4511 (uncharacterized protein): PhLP3<EY13373> PMID:39480878
- Mst33A (Mst33A): Mst33A<KO> PMID:37149634
- Mst27D (Male specific transcript 27D): Mst27D<cc1-4> PMID:37428798
- Mst77F (Male-specific transcript 77F): Mst77F<KO> PMID:37149634
- CG9899 (uncharacterized protein): Ctr9L<LF> PMID:40763999
